Term: erythrocyte
Species: Homo sapiens
Database: TISSUES (Jensen lab), knowledge channel; confidence from 1 to 5
Description: Any of the hemoglobin-containing cells that carry oxygen to the tissues and are responsible for the red color of vertebrate blood.
Identifier: BTO:0000424
Parent terms: is a hematopoietic cell
Child terms with annotated genes: reticulocyte (9)
Aspect: BrendaTissueOBO

Genes annotated directly: confidence 4, UniProtKB-RC (33):
- ACES_HUMAN
- ADD1 (adducin 1)
- ADD2 (adducin 2)
- ALDH1A1 (aldehyde dehydrogenase 1 family member A1)
- ATP2B1 (ATPase plasma membrane Ca2+ transporting 1)
- ATP2B4 (ATPase plasma membrane Ca2+ transporting 4)
- BLVRB (biliverdin reductase B)
- BMI1 (BMI1 proto-oncogene, polycomb ring finger)
- CAT (catalase)
- CD44 (CD44 molecule (IN blood group))
- CD47 (CD47 molecule)
- CD58 (CD58 molecule)
- CYB5A (cytochrome b5 type A)
- CYB5R3 (cytochrome b5 reductase 3)
- DMTN (dematin actin binding protein)
- DPP3 (dipeptidyl peptidase 3)
- EPB41 (erythrocyte membrane protein band 4.1)
- EPB42 (erythrocyte membrane protein band 4.2)
- GATA1 (GATA binding protein 1)
- GFUS (GDP-L-fucose synthase)
- GLO1 (glyoxalase I)
- GSR (glutathione-disulfide reductase)
- LANCL1 (LanC like glutathione S-transferase 1)
- MPP1 (MAGUK p55 scaffold protein 1)
- MT1E (metallothionein 1E)
- PCMT1 (protein-L-isoaspartate (D-aspartate) O-methyltransferase)
- PGK1 (phosphoglycerate kinase 1)
- PLSCR1 (phospholipid scramblase 1)
- PRDX2 (peroxiredoxin 2)
- PRDX6 (peroxiredoxin 6)
- PUDP (pseudouridine 5'-phosphatase)
- SKP1 (S-phase kinase associated protein 1)
- STOM (stomatin)
